Organism: Homo sapiens
Source: Harmonizome dataset COSMIC Cell Line Gene CNV Profiles
Set type: cell line
Association: gene-cell line associations by copy number variation of gene across cell lines
Measurement: copy number variation by microarray

High copy number (30):
LOC643733, CASP12, MIR4693, DDI1, PDGFD, CNTN5, ARHGAP42, LOC101054525, MIR3920, TRPC6, PGR, WTAPP1, DCUN1D5, DYNC2H1, MMP27, MMP13, ANGPTL5, MMP12, MMP8, MMP3, MMP1, MMP10, CEP126, BIRC3, BIRC2,
YAP1, TMEM123, MMP7, MMP20, CFAP300

Low copy number (2):
- LOC100132352
- PTPRD (protein tyrosine phosphatase receptor type D)

Gene list: JHU-022
Human head and neck squamous cell carcinoma (HNSCC) cell line. (BRENDA Tissue and Enzyme Source Ontology, BTO_0003887)
